ae1
Homo sapiens, Harmonizome dataset GeneRIF Biological Term Annotations

Set type: biological term
Association: gene-biological term associations from literature-supported statements describing functions of genes
Measurement: association by literature curation

Genes (8):
- CA2 (carbonic anhydrase 2)
- CA4 (carbonic anhydrase 4)
- CD36 (CD36 molecule (CD36 blood group))
- EPB42 (erythrocyte membrane protein band 4.2)
- GYPA (glycophorin A (MNS blood group))
- SEC23A (SEC23 homolog A, COPII component)
- SEC24C (SEC24 homolog C, COPII component)
- SLC4A1 (solute carrier family 4 member 1 (Diego blood group))
